Organism: Mus musculus
Source: Alliance of Genome Resources disease annotations
Evidence codes: IEA electronic annotation; TAS traceable author statement

Associated genes (1):
- Nyx (nyctalopin): implicated, TAS (Nyx<nob>) PMID:9804152 | implicated via orthology, IEA based on NYX (Hsa), nyx (Dre)

Disease: congenital stationary night blindness 1A
A congenital stationary night blindness that has material basis in mutation in the NYX gene on chromosome Xp11.4.
Identifier: DOID:0110870
Synonyms: congenital stationary night blindness 1A, X-linked; congenital stationary night blindness, type 1A; congenital stationary night blindness, with myopia; CSNB1A; CSNB, complete, X-linked; myopia-night blindness
Parent terms: is a congenital stationary night blindness; is a X-linked recessive disease
